Panel: Frontonasal dysplasia
Organism: Homo sapiens
Source: PanelApp Australia gene panels (green: diagnostic grade; amber: borderline; red: low evidence)
This panel was developed and is maintained by VCGS. It contains genes associated with frontonasal dysplasia, a craniofacial disorder defined as 2 or more of the following: (1) true ocular hypertelorism; (2) broadening of the nasal root; (3) median facial cleft affecting the nose and/or upper lip and palate; (4) unilateral or bilateral clefting of the alae nasi; (5) lack of formation of the nasal tip; (6) anterior cranium bifidum occultum; and (7) a V-shaped or widow's peak frontal hairline.
Parent terms: is a Dysmorphic and congenital abnormality syndromes

Genes on the panel (10):
- ALX1 (ALX homeobox 1): green, (biallelic; Frontonasal dysplasia 3, MIM#613456) PMID:27324866 PMID:20451171
- ALX3 (ALX homeobox 3): green, (biallelic; Frontonasal dysplasia 1, MIM# 136760) PMID:19409524
- ALX4 (ALX homeobox 4): green, (biallelic; Frontonasal dysplasia 2, MIM# 613451) PMID:19692347 PMID:22140057
- CDH11 (cadherin 11): green, (monoallelic; Teebi hypertelorism syndrome, MONDO:0030639) PMID:33811546
- EFNB1 (ephrin B1): green, (other; Craniofrontonasal dysplasia, MIM#	304110) PMID:15166289
- KCTD15 (potassium channel tetramerization domain containing 15): amber, (monoallelic; frontonasal dysplasia, MONDO:0016643) PMID:38296633
- MID1 (midline 1): green, (x-linked; Opitz GBBB syndrome, type I, MIM# 300000)
- PIGB (phosphatidylinositol glycan anchor biosynthesis class B): red, (biallelic; Acrofrontofacionasal dysplasia 1, MIM# 201180) PMID:34400385
- SPECC1L (sperm antigen with calponin homology and coiled-coil domains 1 like): green, (monoallelic; Opitz GBBB syndrome, type II, MIM# 145410; Hypertelorism, Teebi type, MIM# 145420)
- ZSWIM6 (zinc finger SWIM-type containing 6): green, (monoallelic; Acromelic frontonasal dysostosis, MIM# 603671) PMID:25105228 PMID:26706854
